Phenotype: Endocardial fibroelastosis
Species: Homo sapiens
Database: Human Phenotype Ontology gene annotations
Description: Diffuse thickening of the ventricular endocardium and by associated myocardial dysfunction
Identifier: HP:0001706
Parent terms: is a Abnormal endocardium morphology

Genes with this phenotype in their diseases (8):
- ACTN2 (actinin alpha 2): dilated cardiomyopathy 1AA (OMIM:612158, 1/1)
- CSRP3 (cysteine and glycine rich protein 3): dilated cardiomyopathy 1M (OMIM:607482)
- GJA5 (gap junction protein alpha 5): atrial standstill 1 (OMIM:108770)
- IDUA (alpha-L-iduronidase): Hurler syndrome (OMIM:607014, 11/58); Hurler syndrome (ORPHA:93473, occasional)
- MCM10 (minichromosome maintenance 10 replication initiation factor): immunodeficiency 80 with or without congenital cardiomyopathy (OMIM:619313, 3/3)
- NEXN (nexilin F-actin binding protein): autosomal recessive dilated cardiomyopathy 2M (OMIM:621261, 1/1)
- SLC22A5 (solute carrier family 22 member 5): systemic primary carnitine deficiency disease (OMIM:212140)
- TAFAZZIN (tafazzin, phospholipid-lysophospholipid transacylase): Barth syndrome (ORPHA:111, frequent); Barth syndrome (OMIM:302060)
